Organism: Homo sapiens
Source: Gene Ontology annotations
Aspect: biological process
Evidence codes: IBA biological aspect of ancestor; IEA electronic annotation; IMP mutant phenotype; ISS sequence or structural similarity

Genes annotated directly (6):
- CDK6 (cyclin dependent kinase 6): involved in, IMP PMID:12861051
- GCM1 (GCM transcription factor 1): involved in, IBA
- GCM2 (GCM transcription factor 2): involved in, IBA
- METTL14 (methyltransferase 14, N6-adenosine-methyltransferase non-catalytic subunit): involved in, ISS; IEA
- METTL3 (methyltransferase 3, N6-adenosine-methyltransferase complex catalytic subunit): involved in, ISS
- NDUFS2 (NADH:ubiquinone oxidoreductase core subunit S2): involved in, ISS; IEA

Further genes annotated to more specific terms (166):
VTN, CADM4, AZU1, VPS54, MMP14, PTEN, NTRK2, CFH, CUL4B, PTPRZ1, LPAR1, DAG1, CCL3, NFIB, MAP2K1, ZMIZ1, IL33, TNFRSF1A, PLEC, SKI, B4GALT5, CLU, LAMB1, SUN1, CDH2,
CD9, DAB2IP, TUBA1A, AREG, CDK5, S100A9, PALS1, QKI, CNTN1, GSTP1, SIRT2, NOTCH1, AGER, P2RY12, PRX, DICER1, SRGAP2, CSPG5, MYRF, CNTF, MIOS, NSUN5, PICK1, NF2, PHOX2B,
CNP, CSF1R, GPR17, MXRA8, HES1, EIF2B2, SRGAP2C, SUN2, COL3A1, LRP8, IFNGR1, CNTNAP1, EEF2, MAPK1, EIF2B4, SOX11, RAF1, NDRG1, S100B, NR3C1, MBOAT7, BOK, ADORA2A, MIR26A1, IFNG,
EIF2B1, PSEN1, RELN, TGFB2, LGI4, TSPO, MMP24, SHH, ANO1, STAT3, PRICKLE1, EIF2B3, TENM4, SOX9, PTPRB, C5AR1, HEXB, SOS1, GPC1, MAPT, CSK, ARHGEF10, METRN, CDKN2C, B4GALT6,
PAX2, ADGRG1, OLIG2, FGF10, C1QA, P2RY1, SOX8, OLIG1, ADGRG6, NCMAP, NRROS, TREM2, TNF, SOCS7, DLL1, MYOC, ERBB2, TGFB1, CX3CL1, RTN4, IL34, LAMA2, FPR2, NF1, EPHA4,
PI4KA, VCAN, APP, MAG, ADAT2, SOX10, LYN, MAPK3, CCL2, GPM6B, SLC8A3, DTX1, LRP1, PAFAH1B1, EGR2, SOX4, HRAS, SOX2, HES5, EIF2B5, DAB1, PLP1, TPPP, DISC1, EOMES,
BNIP3, ERBB3, SOD1, SOX13, FA2H, SOX6, CSF1, MDK, GRN, ABCA2, GPR157, TLR2, GRB2, PENK, ADAT3, PARD3

GO term: gliogenesis
The process that results in the generation of glial cells. This includes the production of glial progenitors and their differentiation into mature glia.
Identifier: GO:0042063
Synonyms: glial cell generation
Parent terms: is a neurogenesis
Child terms with annotated genes: glial cell migration (32); glial cell differentiation (129); glial cell proliferation (13); glial cell growth (1); oligodendrocyte progenitor proliferation (1)
